GO term: vesicle transport along microtubule
Species: Candida albicans SC5314
Database: Gene Ontology annotations
Description: The directed movement of a vesicle along a microtubule, mediated by motor proteins. This process begins with the attachment of a vesicle to a microtubule, and ends when the vesicle reaches its final destination.
Identifier: GO:0047496
Synonyms: microtubule-based vesicle localization
Parent terms: is a organelle transport along microtubule; is a vesicle cytoskeletal trafficking
Aspect: biological process
Evidence codes: IBA biological aspect of ancestor

Genes annotated directly (3):
- CAALFM_C102100WA (uncharacterized protein): involved in, IBA
- CAALFM_CR01070WA (uncharacterized protein): involved in, IBA
- CAALFM_C105120WA (amino acid transporter): involved in, IBA
